# cellular calcium ion homeostasis (GO:0006874)

Organism: Caenorhabditis elegans
Source: WormEnrichr library GO Biological Process AutoRIF Predicted zscore
Set type: genes predicted for the term from their co-expression with genes already linked to it

Genes (200):
abt-2, abts-3, AC3.5, ace-2, acy-3, adt-2, ampd-1, B0303.11, bar-1, bli-3, C26D10.6, C34F6.10, C44H9.5, camt-1, catp-7, cca-1, cccp-1, cdh-1, ceh-18, cest-26, cpna-1, cpna-2, cpz-2, csq-1, ctsa-2,
dapk-1, dct-6, dec-7, dgk-5, dhcr-24, dig-1, dlk-1, dnbp-1, dpf-1, drh-2, eat-6, egl-10, egl-15, egl-19, egl-8, emb-9, epg-5, eps-8, esyt-2, exc-5, F07A11.4, F09B12.3, F13D2.1, F21C10.7, F28C1.3,
F32B5.7, F54D1.6, F55H12.3, fard-1, fbl-1, fig-1, fshr-1, fut-8, gap-1, gbb-2, gcy-12, gcy-28, gei-1, gon-1, gtl-1, H03A11.2, H11E01.3, haf-4, haf-9, hif-1, him-4, hir-1, hrg-11.3, ifb-1, ifb-2,
ifd-1, ifo-1, inx-16, ipla-7, irg-7, itr-1, itx-1, K02F3.2, K05F1.6, kcc-1, kcc-2, ketn-1, kin-1, kin-2, kin-29, klf-1, klp-4, kola-2, kola-5, let-805, lev-10, lfe-2, lfi-1, lim-9, lin-14,
lin-2, lrp-1, M04C3.1, mans-2, math-26, math-4, mca-3, mct-4, mec-1, mgl-2, mlk-1, mpz-1, mrp-1, mup-4, ncr-1, ncs-2, ncx-1, ncx-2, nep-17, nep-2, nep-22, nhl-1, nhx-8, npr-28, nrfl-1,
nrx-1, par-1, pat-2, pcp-1, pcp-3, pde-4, pde-6, pes-7, pgp-11, pgp-12, pgp-3, pitp-1, plc-1, pld-1, pod-2, ptr-21, pxn-1, R07E3.1, R09H10.5, rbc-1, rbf-1, rig-6, rpm-1, rskn-2, saeg-1,
scav-1, slo-1, slo-2, sma-10, sma-9, smp-2, spin-1, srap-1, srlf-32, T04F3.1, T12D8.9, T16G12.1, T19D12.6, T21C9.6, T23F2.2, T28C6.7, tat-2, tax-6, tep-1, tmc-1, tmem-24, tom-1, tpa-1, tps-1, trak-1,
tub-2, twk-8, tyr-6, unc-104, unc-116, unc-13, unc-14, unc-22, unc-36, unc-53, unc-68, unc-79, unc-80, unc-82, unc-89, vab-10, vab-19, vha-6, wdfy-3, wdr-62, xdh-1, Y102A11A.3, Y16B4A.2, Y47G6A.5, Y54F10AM.8
